Gene list: Chondrocyte_cell_line
Species: Homo sapiens
Database: Enrichr library Jensen TISSUES
Set type: genes or proteins expressed in a tissue or cell type
Resource: http://tissues.jensenlab.org/

Genes (11):
MMP13, COL2A1, CLSTN2, TST, ADAMTS5, IL1B, C1QTNF12, HS6ST3, ACAN, ADAM15, ZBTB38
